# vascular tissue

Organism: Homo sapiens
Source: Harmonizome dataset TISSUES Experimental Tissue Protein Expression Evidence Scores
Set type: tissue
Association: protein-tissue associations by integrating evidence from experimental studies
Measurement: association by data aggregation

The supportive and conductive tissue in plants, consisting of xylem and phloem. (BRENDA Tissue and Enzyme Source Ontology, BTO_0001432)

Genes (109):
TMSB4XP8, TMSB4X, SERPINE2, RTN4, PGAM4, PTX3, RPL39, RPS15A, NPM1, RPL41, LDHA, RPL36A, EEF2, SERPINE1, CCL2, RPL34, RPL32, RPL30, POSTN, TGFBI, RPL27A, PGAM1, EML6, RPLP1, RPLP0,
NUP210L, CCN2, RPS13, RPS11, RPS16, HSPA8, RPS7, RPS6, RPS5, RPS9, RPS8, RPL28, RPL24, RPL27, RPL23, COL3A1, HSPA5, RPS27A, RPS15, RPS19, RPS18, SNX22, VIM, COL1A1, RPS26P6,
RPL17, RPL11, PLEKHA7, SRPX, TPT1, CALM2, RPS28, RPS29, SNX32, CKAP4, OAZ1, RPL8, RPL9, RPL6, RPL4, RPL5, RACK1, RPS23, RPS25, RPS24, ENO1, RPL17P9, RPL18A, MGP, TIMP1,
TUBA1A, YBX1, UBA52, COL1A2, RPL37A, RPS26, FTH1, S100A11, RHOA, RBFOX2, RPL37, P4HB, MYL6, LGALS1, FN1, EIF1, RPS3A, KIF23, CD63, SPARC, EFEMP1, ANXA5, S100A10, B2M, IGFBP7,
H2AZ1, TMSB10, MYL12A, MMP1, FSTL1, UBB, UBC, ANXA1, MYL6B
